Muenke syndrome
Drosophila melanogaster, Alliance of Genome Resources disease annotations

A craniosyntosis characterized by autosomal dominant inheritance, uni- or bicoronal synostosis, macrocephaly, midfacial hypoplasia, and developmental delay that has material basis in a pro250 to agr (P250R) heterozygous mutation in the FGFR3 gene on chromosome 4p16.3.

Identifier: DOID:0060703
Synonyms: FGFR3-associated coronal synostosis; FGFR3-related craniosynostosis; MNKES; Muenke nonsyndromic coronal craniosynostosis; syndrome of coronal craniosynostosis
Parent terms: is a autosomal dominant disease; is a syndrome; is a craniosynostosis
Evidence codes: IEA electronic annotation

Associated genes (2):
- btl (breathless): implicated via orthology, IEA based on FGFR3 (Hsa), Fgfr3 (Mmu)
- htl (heartless): implicated via orthology, IEA based on FGFR3 (Hsa), Fgfr3 (Mmu)
